urinary bladder squamous cell carcinoma cell line
Homo sapiens, Harmonizome dataset TISSUES Text-mining Tissue Protein Expression Evidence Scores

Set type: tissue
Association: protein-tissue associations from automated text-mining of biomedical literature
Measurement: association by text-mining

Genes (14):
- TMED5 (transmembrane p24 trafficking protein 5)
- EVI5 (ecotropic viral integration site 5)
- AK3 (adenylate kinase 3)
- RPL5 (ribosomal protein L5)
- NQO1 (NAD(P)H quinone dehydrogenase 1)
- CGB7 (chorionic gonadotropin subunit beta 7)
- POR (cytochrome p450 oxidoreductase)
- CGB5 (chorionic gonadotropin subunit beta 5)
- CGB3 (chorionic gonadotropin subunit beta 3)
- CGB8 (chorionic gonadotropin subunit beta 8)
- ELAVL3 (ELAV like RNA binding protein 3)
- GSTM2 (glutathione S-transferase mu 2)
- NPHS1 (NPHS1 adhesion molecule, nephrin)
- PDPN (podoplanin)
